Organism: Homo sapiens
Source: Gene Ontology annotations
Aspect: molecular function
Evidence codes: EXP inferred from experiment; IBA biological aspect of ancestor; IDA direct assay; IEA electronic annotation; NAS non-traceable author statement

Genes annotated directly (1):
- KARS1 (lysyl-tRNA synthetase 1): enables, IDA PMID:10952987; EXP PMID:18029264; IDA PMID:23159739; IDA PMID:9278442; 2 more

Complexes and other annotated entities (1):
- Multiaminoacyl-tRNA synthetase complex: enables, NAS PMID:32644155

GO term: lysine-tRNA ligase activity
Catalysis of the reaction: ATP + L-lysine + tRNA(Lys) = AMP + diphosphate + L-lysyl-tRNA(Lys).
Identifier: GO:0004824
Synonyms: lysyl-tRNA synthetase activity
Parent terms: is a aminoacyl-tRNA ligase activity
